Gene list: reticulon
Species: Homo sapiens
Database: Harmonizome dataset GeneRIF Biological Term Annotations
Set type: biological term
Association: gene-biological term associations from literature-supported statements describing functions of genes
Measurement: association by literature curation

Genes (7):
CASP7, RTN1, RTN2, RTN3, RTN4, SPAST, UGCG
